Organism: Homo sapiens
Source: MSigDB 2026.2.Hs, GO biological process

Members (23):
TNF, NR1D1, FPR2, MIR181B1, IFNG, GRN, IL6, TNFRSF1A, APP, C1QA, MAPT, LDLR, ADORA2A, MIR181C, PSEN1, AGER, C5AR1, TTBK1, MIR142, TREM2, CNTF, IFNGR1, LRP1

Gene list: GOBP_ASTROCYTE_ACTIVATION
astrocyte activation
Exact source: GO:0048143
